# structural molecule activity

Organism: Mus musculus
Source: miEAA, miRPathDB GO Molecular function mature

microRNAs (3):
- mmu-miR-1901
- mmu-miR-1949
- mmu-miR-337-3p
